interstitial lung disease
Homo sapiens, Harmonizome dataset DISEASES Experimental Gene-Disease Association Evidence Scores

Set type: disease
Association: gene-disease associations by integrating evidence from experimental studies
Measurement: genetic association by data aggregation from genome-wide association and other genetic association studies

Genes (16):
MUC2, DSP, TERT, MAPT, LRRC34, DPP9, IVD, FAM13A, ATP11A, AZGP1P1, STN1, DEPTOR, CTNNA3, AKAP13, NOTCH4, DUSP23
